Organism: Homo sapiens
Source: Enrichr library GeneSigDB
Set type: gene signatures transcribed from tables of published papers
Resource: https://pubmed.ncbi.nlm.nih.gov/22110038/

Genes (31):
AC102494.1, ARNT2, AURKB, BRCA1, C79407, CCNE1, CD163L1, CDCA5, CDCA8, CENPE, CENPF, CKAP2L, CX3CR1, CXCR6, E2F8, FABP7, GINS2, GP2, H2-AA, HMMR, KCNJ10, KIF11, KIF20B, KIF22, KIF2C,
KNL1, NCAPG, NDC80, TACC3, TREML2, UBE2T

Gene list: 16717027-Figure3
Study: PMID:16717027
